RNA cap binding complex
Macaca mulatta, Gene Ontology annotations

A protein complex that binds to an RNA cap structure to mediate RNA processing and/or translation initiation.

Identifier: GO:0034518
Parent terms: is a intracellular protein-containing complex
Child terms with annotated genes: nuclear cap binding complex (3); eukaryotic translation initiation factor 4F complex (10)
Aspect: cellular component
Evidence codes: IEA electronic annotation

Genes annotated directly (2):
- NCBP2 (nuclear cap binding protein subunit 2): part of, IEA
- NCBP1 (nuclear cap binding protein subunit 1): part of, IEA

Further genes annotated to more specific terms (11):
EIF4E, EIF4G1, EIF4E2, A0A5F8AC68, EIF4A2, EIF4A1, EIF4G3, EIF4E3, NCBP2L, LOC695050, EIF4G2
